Organism: Homo sapiens
Source: Harmonizome dataset GO Biological Process Annotations 2025
Set type: biological process
Association: gene-biological process associations from curated gene annotations
Measurement: association by literature curation

Genes (152):
PRKAA1, XPA, ISG15, CSNK1D, MDM2, LMNA, TOLLIP, ZNF200, PRKAA2, BBS9, SORL1, LAMP5, UBAC2, GCC2, BBS1, ROPN1, RAB8A, EHD1, PACSIN2, TUB, TULP1, MTCH2, MAVS, IFT56, ROPN1B,
ZNF423, TAX1BP1, FSIP2, TIA1, TTC21B, YBX1, DHX9, RIPOR1, TULP2, MARCHF5, CDKN2A, EIF2AK1, PPP1R15A, BICD2, SARM1, COL1A1, CEP250, RPL11, SIX1, OPTN, DNAJA1, SCG3, DDX3X, PKN1, FKBP8,
TSPAN10, VAPA, IFT122, DVL1, TOR1AIP1, ATP6V1D, GET1, WDR35, CALR, DDX1, GBP2, DCLK2, BBS4, BBS2, TOPORS, LRRK2, OBSL1, MAP4K5, WASHC2C, RCSD1, CAMLG, NUAK2, CDC50A, GAK, AUP1,
MSX1, AKR1B10, IFT20, ASAP1, PIKFYVE, CROCC, RAB11FIP3, RAB33B, MICALL1, STING1, CSRP3, RAB6A, TOR1B, FAM149B1, GBP1, DCLK3, COG7, LAMP1, CNTLN, TOR1A, YWHAE, SSB, GBP5, SACK1H, IFT140,
HHEX, ABCA7, DCLK1, SEC61A1, TULP3, OBSCN, PAQR3, RNF186, SIX4, ARL6, CCDC47, RAB3IP, RAB35, SNX10, TRAM2, ZBTB7A, IPO4, TRAM1, RAB11A, SYS1, COG3, LAMP3, WASHC2A, CRTAC1, ANK2,
DNM1L, ARFRP1, PAF1, GABARAPL2, POLR1A, GET3, RAP1GDS1, DNAAF11, LOC122513141, TRAM1L1, DCP1A, TTC21A, CTDNEP1, WDR83OS, CEP78, ARF6, VPS35, BICD1, ARL3, DDRGK1, CNEP1R1, TSPAN17, PTGES2, POLR1B, GET4,
LACRT, CD68

Gene list: protein localization to organelle
A process in which a protein is transported to, or maintained in, a location within an organelle. (Gene Ontology, GO_0033365)
Link: http://amigo.geneontology.org/amigo/term/GO:0033365
